Organism: Homo sapiens
Source: HGNC gene groups

Members (5):
LILRB5, LILRB2, LILRB1, LILRB3, LILRB4

Gene group: Inhibitory leukocyte immunoglobulin like receptors (LILRB)
Inhibitory LILRs (LILRBs) contain cytoplasmic tails with immunoreceptor tyrosine-based inhibitory motifs that provide negative signals. References: PMID:16938543.
Identifier: HGNC group 1182
Parent terms: subgroup of Leukocyte immunoglobulin like receptors (LILR)
